Organism: Mus musculus
Source: miEAA, miRTarBase mature

microRNAs (10):
mmu-miR-149-5p, mmu-miR-30a-5p, mmu-miR-30b-5p, mmu-miR-30c-5p, mmu-miR-30d-5p, mmu-miR-30e-5p, mmu-miR-362-5p, mmu-miR-384-5p, mmu-miR-425-5p, mmu-miR-758-3p

microRNA set: Tomm70a
